Organism: Saccharomyces cerevisiae S288C
Source: Gene Ontology annotations
Aspect: biological process
Evidence codes: IBA biological aspect of ancestor; IEA electronic annotation; IMP mutant phenotype

Genes annotated directly (2):
- ARC15 (Arc15p): involved in, IEA
- SRV2 (adenylate cyclase-binding protein): involved in, IMP PMID:30639852

Genes annotated directly: involved in, IBA (5):
ABP1, BZZ1, LAS17, SHO1, SLA1

Further genes annotated to more specific terms (12):
- AIM21 (Aim21p)
- AIM3 (Aim3p)
- AIP1 (Aip1p)
- AIP5 (Aip5p)
- BNI1 (formin BNI1)
- BNR1 (formin BNR1)
- BUD14 (protein phosphatase regulator BUD14)
- CAP1 (Cap1p)
- CAP2 (F-actin-capping protein subunit beta)
- GLC7 (type 1 serine/threonine-protein phosphatase catalytic subunit GLC7)
- TDA2 (Tda2p)
- TWF1 (twinfilin TWF1)

GO term: regulation of actin filament polymerization
Any process that modulates the frequency, rate or extent of the assembly of actin filaments by the addition of actin monomers to a filament.
Identifier: GO:0030833
Synonyms: regulation of actin polymerization
Parent terms: is a regulation of actin polymerization or depolymerization; is a regulation of protein polymerization
Regulates: regulates actin filament polymerization
Child terms with annotated genes: negative regulation of actin filament polymerization (13); positive regulation of actin filament polymerization (2); regulation of barbed-end actin filament capping (2)
